# Leber Hereditary Optic Neuropathy, Autosomal Recessive  2

Organism: Rattus norvegicus
Source: Rat Genome Database disease ontology annotations
Evidence codes: ISO sequence orthology

A disease characterized by subacute bilateral or asymmetrical visual loss, optic nerve pseudoedema and peripapillary telangiectasia in the early phase of the disease, and eventual partial recovery in some patients. Caused by compound heterozygous mutation in the NDUFS2 gene on chromosome 1q23.

Genes annotated directly (1):
- Ndufs2 (NADH:ubiquinone oxidoreductase core subunit S2): ISO from OMIM; ISO from ClinVar PMID:20818383

Identifier: DOID:9000200
Synonyms: LEBER-LIKE HEREDITARY OPTIC NEUROPATHY, AUTOSOMAL RECESSIVE 2; LHONAR2
Parent terms: is a Leber hereditary optic neuropathy
